Organism: Homo sapiens
Source: Enrichr library Rummagene transcription factors
Set type: gene sets mined from supplementary tables of open-access papers
Resource: https://rummagene.com/

Genes (49):
- AKAP1 (A-kinase anchoring protein 1)
- APEX1 (apurinic/apyrimidinic endodeoxyribonuclease 1)
- CAD (carbamoyl-phosphate synthetase 2, aspartate transcarbamylase, and dihydroorotase)
- CCNB1 (cyclin B1)
- CCND2 (cyclin D2)
- CCT5 (chaperonin containing TCP1 subunit 5)
- CDC25C (cell division cycle 25C)
- CEBPZ (CCAAT enhancer binding protein zeta)
- CKS2 (CDC28 protein kinase regulatory subunit 2)
- DDX10 (DEAD-box helicase 10)
- DDX18 (DEAD-box helicase 18)
- DDX5 (DEAD-box helicase 5)
- DKC1 (dyskerin pseudouridine synthase 1)
- E2F1 (E2F transcription factor 1)
- EIF4B (eukaryotic translation initiation factor 4B)
- EXOSC8 (exosome component 8)
- FOSL1 (FOS like 1, AP-1 transcription factor subunit)
- H2AZ1 (H2A.Z variant histone 1)
- ID2 (inhibitor of DNA binding 2)
- LTA4H (leukotriene A4 hydrolase)
- METTL1 (methyltransferase 1, tRNA methylguanosine)
- MSH2 (mutS homolog 2)
- NAP1L1 (nucleosome assembly protein 1 like 1)
- NME1 (NME/NM23 nucleoside diphosphate kinase 1)
- NPM1 (nucleophosmin 1)
- NRAS (NRAS proto-oncogene, GTPase)
- NUCLEOLIN (nucleolin multifunctional protein)
- NUP155 (nucleoporin 155)
- PA2G4 (proliferation-associated 2G4)
- PCNA (proliferating cell nuclear antigen)
- PHB1 (prohibitin 1)
- POLD2 (DNA polymerase delta 2, accessory subunit)
- PPAT (phosphoribosyl pyrophosphate amidotransferase)
- PPIA (peptidylprolyl isomerase A)
- PPID (peptidylprolyl isomerase D)
- PREP (prolyl endopeptidase)
- PRPS2 (phosphoribosyl pyrophosphate synthetase 2)
- PSMB1 (proteasome 20S subunit beta 1)
- PYCR1 (pyrroline-5-carboxylate reductase 1)
- SLC25A3 (solute carrier family 25 member 3)
- SNRPB (small nuclear ribonucleoprotein polypeptides B and B1)
- SNRPD3 (small nuclear ribonucleoprotein D3 polypeptide)
- SRM (spermidine synthase)
- TERT (telomerase reverse transcriptase)
- TOP1 (DNA topoisomerase I)
- TXN (thioredoxin)
- UBE2C (ubiquitin conjugating enzyme E2 C)
- UCHL1 (ubiquitin C-terminal hydrolase L1)
- UXT (ubiquitously expressed prefoldin like chaperone)

Gene list: PMC9279158-41588 2022 1100 MOESM3 ESM.xlsx-Supplementary Table 6-Zeller MYC TARGETS MYC
Study: PMC9279158
